Organism: Homo sapiens
Source: miEAA, miRPathDB GO Biological process mature

microRNAs (4):
- hsa-miR-193a-3p
- hsa-miR-193b-3p
- hsa-miR-27a-3p
- hsa-miR-514a-5p

microRNA set: forebrain astrocyte development
